microRNA set: GALNT7
Species: Homo sapiens
Database: miEAA, NPInter precursor

microRNAs (5):
- hsa-mir-107
- hsa-mir-196a-2
- hsa-mir-30c-1
- hsa-mir-6807
- hsa-mir-6838
